mitochondrial complex III deficiency nuclear type 6
Drosophila melanogaster, Alliance of Genome Resources disease annotations

A mitochondrial complex III deficiency characterized by onset in early childhood of episodic acute lactic acidosis, ketoacidosis, and insulin-responsive hyperglycemia, usually associated with infection and that has material basis in homozygous mutation in the CYC1 gene on chromosome 8q24.

Identifier: DOID:0080115
Synonyms: CYC1-RELATED CONDITION; MC3DN6
Parent terms: is a mitochondrial complex III deficiency
Evidence codes: IEA electronic annotation

Associated genes (2):
- Cyt-c1 (Cytochrome c1): implicated via orthology, IEA based on CYC1 (Hsa)
- Cyt-c1L (Cytochrome c1-like): implicated via orthology, IEA based on CYC1 (Hsa)
